Organism: Mus musculus
Source: Alliance of Genome Resources disease annotations
Evidence codes: IEA electronic annotation

Associated genes (1):
- Mdh2 (malate dehydrogenase 2, NAD (mitochondrial)): implicated via orthology, IEA based on MDH1 (Sce), MDH2 (Hsa)

Disease: developmental and epileptic encephalopathy 51
A developmental and epileptic encephalopathy characterized by onset of intractable seizures and hypotonia in the first days or weeks of life and severely delayed psychomotor development that has material basis in homozygous or compound heterozygous mutation in the MDH2 gene on chromosome 7q11.
Identifier: DOID:0080433
Synonyms: DEE51; early infantile epileptic encephalopathy 51; EIEE51
Parent terms: is a early infantile epileptic encephalopathy; is a autosomal recessive disease; is a developmental and epileptic encephalopathy
